InterPro Predicted Protein Domain Annotations
Organism: Homo sapiens
Source: Harmonizome
Protein domains predicted for gene products based on sequence similarity to known domain signatures

## Mannose-6-phosphate receptor
Genes: M6PR

## G-protein alpha subunit, group S
Genes: GNAL, GNAS

## Fbxo7/PI31 domain
Genes: FBXO7, PSMF1

## Legume lectin, beta chain, Mn/Ca-binding site
Genes: LRP2

## ASX homology domain
Genes: ASXL1, ASXL2, ASXL3

## Copper type II, ascorbate-dependent monooxygenase-like, C-terminal
Genes: DBH, MOXD1, PAM

## Jun-like transcription factor
Genes: JUN, JUNB, JUND

## Ribosomal biogenesis, methyltransferase, EMG1/NEP1
Genes: EMG1

## tRNA-splicing endonuclease, SEN2 subunit
Genes: TSEN2

## BMP and activin membrane-bound inhibitor
Genes: BAMBI

## Tumour necrosis factor receptor 8
Genes: TNFRSF8

## Small acidic protein-like domain
Genes: C11orf58, KNOP1, RSRC2

## RNA-binding motif
Genes: LARP7, SSB

## Heat shock factor binding 1
Genes: HSBP1, HSBP1L1

## Insulin family
Genes: IGF1, IGF2, INS, RLN1, RLN2, RLN3

## Phosphoglycerate kinase, C-terminal
Genes: PGK1, PGK2

## Transcription factor IIA, alpha subunit, N-terminal
Genes: GTF2A1, GTF2A1L

## Chloride channel ClC-2
Genes: CLCN2

## Ribosomal protein L10e
Genes: RPL10, RPL10L

## INO80 complex subunit E
Genes: INO80E

## Translation Initiation factor eIF- 4e
Genes: EIF4E, EIF4E1B, EIF4E2, EIF4E3

## 2'-5'-oligoadenylate synthetase 1, domain 2/C-terminal
Genes: OAS1, OAS2, OAS3, OASL

## Eyes absent homologue 3
Genes: EYA3

## Retrieval of early ER protein Rer1
Genes: RER1

## UbiA prenyltransferase domain containing protein 1
Genes: UBIAD1

## Polyubiquitin-tagged protein recognition complex, Npl4 component
Genes: NPLOC4

## Serine/threonine dehydratase, pyridoxal-phosphate-binding site
Genes: SDS, SDSL, SRR

## CTAG/Pcc1 family
Genes: CTAG1B, CTAG2, LAGE3

## Doublesex- and mab-3-related transcription factor 1-like
Genes: DMRT1

## Ribosomal S6 modification enzyme RimK/Lysine biosynthesis enzyme LysX
Genes: RIMKLA, RIMKLB

